# caveolar macromolecular signaling complex

Organism: Macaca mulatta
Source: Gene Ontology annotations
Aspect: cellular component
Evidence codes: IEA electronic annotation

A complex composed of proteins required for beta adrenergic receptor activation of protein kinase A. It includes the Cav 12. subunit of L-type calcium channel, protein kinase A regulatory subunit 2(PKAR2), adenyl cyclase, beta-adrenergic receptor, G-alpha-S, protein phosphatase 2A (PP2A) and caveolin 3 (CAV3).

Genes annotated directly (1):
- CAV2 (caveolin 2): part of, IEA

Identifier: GO:0002095
Synonyms: caveolar macromolecular signalling complex
Parent terms: is a plasma membrane protein complex; part of caveola
